# PMC2798676__F10

Organism: Homo sapiens
Source: Harmonizome dataset PFOCR Pathway Figure Associations 2023
Set type: pathway

Genetic and epigenetic silencing of SCARA5 may contribute to human hepatocellular carcinoma by activating FAK signaling (Pathway Figure Optical Character Recognition, )

Genes (7):
- CDC42 (cell division cycle 42)
- CDH1 (cadherin 1)
- CRK (CRK proto-oncogene, adaptor protein)
- GRB2 (growth factor receptor bound protein 2)
- MMP9 (matrix metallopeptidase 9)
- SCARA5 (scavenger receptor class A member 5)
- SRC (SRC proto-oncogene, non-receptor tyrosine kinase)

Study: PMC2798676
Link: https://pfocr.wikipathways.org/figures/PMC2798676__F10.html
